LCK
Homo sapiens, Harmonizome dataset KEA Substrates of Kinases

LCK proto-oncogene, Src family tyrosine kinase. This gene is a member of the Src family of protein tyrosine kinases (PTKs). The encoded protein is a key signaling molecule in the selection and maturation of developing T-cells. It contains N-terminal sites for myristylation and palmitylation, a PTK domain, and SH2 and SH3 domains which are involved in mediating protein-protein interactions with phosphotyrosine-containing and proline-rich motifs, respectively. The protein localizes to the plasma membrane and pericentrosomal vesicles, and binds to cell surface receptors, including CD4 and CD8, and other signaling molecules. Multiple alternatively spliced variants, encoding the same protein, have been described. [provided by RefSeq, Jul 2008] (NCBI Entrez Gene Database, 3932)

Link: http://www.ncbi.nlm.nih.gov/gene/3932
Set type: kinase
Association: substrate-kinase associations from low-throughput or high-throughput phosphoproteomics data
Measurement: association by data aggregation

Genes (109):
- PTK2 (protein tyrosine kinase 2)
- DAPP1 (dual adaptor of phosphotyrosine and 3-phosphoinositides 1)
- FLT3 (fms related receptor tyrosine kinase 3)
- PTPRA (protein tyrosine phosphatase receptor type A)
- SIGLEC10 (sialic acid binding Ig like lectin 10)
- FLNB (filamin B)
- CDK5 (cyclin dependent kinase 5)
- PLCG2 (phospholipase C gamma 2)
- FYN (FYN proto-oncogene, Src family tyrosine kinase)
- TACC1 (transforming acidic coiled-coil containing protein 1)
- PAG1 (phosphoprotein membrane anchor with glycosphingolipid microdomains 1)
- PRKCQ (protein kinase C theta)
- ARHGAP17 (Rho GTPase activating protein 17)
- PVR (PVR cell adhesion molecule)
- VAV1 (vav guanine nucleotide exchange factor 1)
- MS4A1 (membrane spanning 4-domains A1)
- GAPDH (glyceraldehyde-3-phosphate dehydrogenase)
- DGKA (diacylglycerol kinase alpha)
- TYROBP (transmembrane immune signaling adaptor TYROBP)
- SLC25A4 (solute carrier family 25 member 4)
- WAS (WASP actin nucleation promoting factor)
- ABL2 (ABL proto-oncogene 2, non-receptor tyrosine kinase)
- VAV2 (vav guanine nucleotide exchange factor 2)
- PTEN (phosphatase and tensin homolog)
- ERBB3 (erb-b2 receptor tyrosine kinase 3)
- STAT2 (signal transducer and activator of transcription 2)
- ADAM17 (ADAM metallopeptidase domain 17)
- INPP5D (inositol polyphosphate-5-phosphatase D)
- YES1 (YES proto-oncogene 1, Src family tyrosine kinase)
- ADAM15 (ADAM metallopeptidase domain 15)
- PSTPIP1 (proline-serine-threonine phosphatase interacting protein 1)
- RET (ret proto-oncogene)
- PIK3R1 (phosphoinositide-3-kinase regulatory subunit 1)
- CDC42 (cell division cycle 42)
- HGS (hepatocyte growth factor-regulated tyrosine kinase substrate)
- STAT1 (signal transducer and activator of transcription 1)
- LCK (LCK proto-oncogene, Src family tyrosine kinase)
- EZR (ezrin)
- PPP2CA (protein phosphatase 2 catalytic subunit alpha)
- SH2D2A (SH2 domain containing 2A)
- SLAMF1 (signaling lymphocytic activation molecule family member 1)
- CBL (Cbl proto-oncogene)
- FYB1 (FYN binding protein 1)
- FOXP3 (forkhead box P3)
- CD79B (CD79b molecule)
- PTPN6 (protein tyrosine phosphatase non-receptor type 6)
- SH2B3 (SH2B adaptor protein 3)
- CBLB (Cbl proto-oncogene B)
- PTPN22 (protein tyrosine phosphatase non-receptor type 22)
- HSP90AA1 (heat shock protein 90 alpha family class A member 1)
- PECAM1 (platelet and endothelial cell adhesion molecule 1)
- ZAP70 (zeta chain of T cell receptor associated protein kinase 70)
- MAPK14 (mitogen-activated protein kinase 14)
- SOS1 (SOS Ras/Rac guanine nucleotide exchange factor 1)
- ACAP2 (ArfGAP with coiled-coil, ankyrin repeat and PH domains 2)
- ELP3 (elongator acetyltransferase complex subunit 3)
- ACP1 (acid phosphatase 1)
- RASA1 (RAS p21 protein activator 1)
- G3BP1 (G3BP stress granule assembly factor 1)
- SHC1 (SHC adaptor protein 1)
- LPP (LIM domain containing preferred translocation partner in lipoma)
- CD3E (CD3 epsilon subunit of T-cell receptor complex)
- CD33 (CD33 molecule)
- CD34 (CD34 molecule)
- SPTAN1 (spectrin alpha, non-erythrocytic 1)
- INPPL1 (inositol polyphosphate phosphatase like 1)
- BTK (Bruton tyrosine kinase)
- KIT (KIT proto-oncogene, receptor tyrosine kinase)
- CD5 (CD5 molecule)
- DEF6 (DEF6 guanine nucleotide exchange factor)
- CD28 (CD28 molecule)
- LCP2 (lymphocyte cytosolic protein 2)
- MED28 (mediator complex subunit 28)
- MGRN1 (mahogunin ring finger 1)
- AXL (AXL receptor tyrosine kinase)
- MAPK3 (mitogen-activated protein kinase 3)
- ZNF264 (zinc finger protein 264)
- DOK1 (docking protein 1)
- ACLY (ATP citrate lyase)
- JAK3 (Janus kinase 3)
- ESR1 (estrogen receptor 1)
- EFS (embryonal Fyn-associated substrate)
- ITGB2 (integrin subunit beta 2)
- MAPK1 (mitogen-activated protein kinase 1)
- CTLA4 (cytotoxic T-lymphocyte associated protein 4)
- HLA-B (major histocompatibility complex, class I, B)
- SLC4A1 (solute carrier family 4 member 1 (Diego blood group))
- LIME1 (Lck interacting transmembrane adaptor 1)
- CD247 (CD247 molecule)
- STAT5A (signal transducer and activator of transcription 5A)
- ABL1 (ABL proto-oncogene 1, non-receptor tyrosine kinase)
- GABRG2 (gamma-aminobutyric acid type A receptor subunit gamma2)
- JAK1 (Janus kinase 1)
- CCDC50 (coiled-coil domain containing 50)
- CCDC88A (coiled-coil and HOOK domain protein 88A)
- PLCG1 (phospholipase C gamma 1)
- SOCS3 (suppressor of cytokine signaling 3)
- SYK (spleen associated tyrosine kinase)
- ITK (IL2 inducible T cell kinase)
- NFKBIA (NFKB inhibitor alpha)
- PRKCD (protein kinase C delta)
- EPHA3 (EPH receptor A3)
- PRDX1 (peroxiredoxin 1)
- SRC (SRC proto-oncogene, non-receptor tyrosine kinase)
- CHN2 (chimerin 2)
- NR3C1 (nuclear receptor subfamily 3 group C member 1)
- IL2RB (interleukin 2 receptor subunit beta)
- ITSN2 (intersectin 2)
- SSBP3 (single stranded DNA binding protein 3)
